Organism: Homo sapiens
Source: GenCC gene-disease validity submissions

Genes (1):
- ATP6AP1 (ATPase H+ transporting accessory protein 1): definitive (x-linked, ClinGen) PMID:7929063 PMID:11989824

Disease: congenital disorder of glycosylation type II
Identifier: MONDO:0005501
